# EXD2

Organism: Homo sapiens
Source: miEAA, miRTarBase mature

microRNAs (20):
hsa-miR-548aj-3p, hsa-miR-548h-3p, hsa-miR-16-5p, hsa-miR-3184-3p, hsa-miR-548ae-3p, hsa-miR-548d-3p, hsa-miR-1264, hsa-miR-103a-3p, hsa-miR-548bb-3p, hsa-miR-335-5p, hsa-miR-548ah-3p, hsa-miR-7856-5p, hsa-miR-548z, hsa-miR-548j-3p, hsa-miR-548am-3p, hsa-miR-548x-3p, hsa-miR-6882-5p, hsa-miR-153-5p, hsa-miR-548ac, hsa-miR-548aq-3p
